HMX1 (H6 family homeobox 1)
Homo sapiens, ChEA3 tissue library, endocrine glands

Content: genes co-expressed with the factor in samples of this tissue

Co-expressed genes (300):
SLC1A2, STMN4, INSM2, FREM2, TAB3P1, PWWP2AP1, PIRT, RP11-86K22.1, RP11-58O3.1, AC020550.7, AC254952.1, ADGRL3, FBN2, SCML2P1, GPRC6A, MTND4P29, TLX3, GK, MTATP6P16, DPP10, OR13C5, RP11-434C1.6, OR6C69P, MTND5P31, SLC2A12,
RP4-608O15.3, SERPINA11, RP11-231E6.3, DPPA3P3, OR13C4, LYZL2, AC006427.2, OR4F2P, NRK, CEACAMP5, ARF4P4, SULT2A1, RP11-277J24.1, GALC, MTRNR2L11, DKK2, STMN2, RPL38P1, TAS2R42, OR13F1, CSH1, RP11-145O15.2, ELAVL4, UMOD, SLC34A1,
SERPINA15P, SLC8A1, PTPRH, RDH12, RFX6, PHOX2B, SETP11, RNFT1P2, FBXO10, IGF2, HMGCR, TMEM114, FREM1, ADAMTS12, MTCO2P16, MTCO1P6, SERPINB12, MSMO1, ATRNL1, ZNF117, WDR64, CYP11A1, COL15A1, KLHL13, PEG3,
FRMD5, SRPK2P1, FOXO4, CIMIP2B, RFPL4B, FOXN4, RP11-345E19.2, CYP51A1, NDUFB9P3, GRIA2, CTD-2516K3.3, CNTN5, RP11-5A11.2, TMEM47, OR13D2P, TMEM26, ROBO1, ISCA1P3, IDH1, AMBP, NPTX1, RP11-256K9.1, RPL13P, MTND4P11, GPR149,
HMGCS1, PDK1, SEZ6L, ALDH1A2, FAM8A4P, EEF1A1P13, RP11-815D16.1, EHD3, KCNH7, RP11-665E10.5, GEMIN8P3, RHOBTB1, NPR3, RPS29P22, BTBD3, RP11-388E23.3, GRAMD1B, RP6-60B16.1, CNTN1, SLITRK2, MESTP4, VN1R21P, VCAM1, MAP3K15, RPL23AP14,
CER1, DHCR24, RP11-129O7.2, RPL22P5, HMGB3P31, KYNUP1, PDLIM5, SCAP, VAT1L, METTL9, SOAT1, SHLD2P2, BRCC3P1, RP11-1030E3.2, TMEM97, PAPSS2, AMDHD1, ZNF711, IDI1, ABCF2P2, PGAM1P9, FLRT2, FGG, PHB1P16, HSPD1,
RP11-32A1.2, ALPK3, APOBEC1, ENPP3, ABCA5, APOC3, ASB4, APOA2, RPSAP23, AC002429.4, FCRLA, MC2R, PRPH, MTAPP2, ALDH3A2, LDLR, IFNA5, PAH, CPN1, CYP3A7, PPM1E, NR5A1, SQLE, IMPA1P1, FGB,
ALB, FDX1, RP11-819M15.1, FGA, CCDC141, PLB1, GNRHR, NTMT2, MTCYBP2, RP3-388N15.2, CD83, OTOP1, SLC23A2, STOML3, LRRN3, RP11-338O1.3, IL6RP1, RP11-397G17.1, SPARC, EPO, RNF11P2, RP11-185J20.2, CHRNA7, PRSS35, NOP56P2,
LYVE1, GU182352.4, HOXA10-HOXA9, RPL23AP73, RP11-373N22.4, NRCAM, RP11-372E1.7, E2F4P1, DGKK, TRIM42, GPR139, MSGN1, AC138472.4, LSM11, ENO1P4, RP11-665E10.3, SYTL2, RP11-366M4.2, CLDN12, ERV3-1, RP11-665E10.1, ITGA8, AC010904.1, ADAMTS19, HSDL1,
SYP, HS2ST1, MBL2, RP11-367O10.1, VSTM2A, LPA, HSPA9, ESPNL, ELOCP29, PAK5, COL21A1, HNRNPABP1, QPRT, RP11-440E5.1, RPL12P9, SMIM10L2B, PRB2, MAT1A, RPS15AP3, APOB, DHCR7, PLA2G12AP2, SUMO2P6, RP13-210D15.1, PPP2R1A,
CYP4F44P, ACSS1, HSPE1P16, PNPT1P1, PEG10, COL6A4P1, SH3BP5, RP11-621H8.1, MTND5P32, MEST, RP11-468N14.7, TMEM200A, AHSG, MTCO3P5, RP11-491H9.4, RP6-186E3.1, NSG2, FUNDC2P3, TPRX2, OTOL1, VPREB1, PLCL2, FDPS, MTCO1P54, ASTN1,
CASP9, SCCPDH, FDFT1, NDUFA3P1, SERPINA4, SLC30A10, LCN1P2, RP11-1267H10.4, OR7A15P, CCDC69, RP11-513D4.3, SSU72P1, RP11-87N24.1, GNS, TUBB8P4, PSEN2, MTND4LP16, AC092013.1, RPL12P36, RP11-467D10.2, JAKMIP2, BMP15, RP11-737F10.1, AC063976.1, PGRMC1
